Organism: Homo sapiens
Source: ChEA3, ARCHS4 co-expression library
Content: the 300 genes whose expression follows the factor's most closely across public RNA-seq samples

Co-expressed genes (300):
CIDEC, GPD1, AQP7, AOC3, PLIN1, LEP, ADIPOQ, TRARG1, GPAM, DGAT2, LPL, FZD4, RETSAT, SEMA3G, ACACB, LIPE, FABP4, CHRDL1, THRSP, CD300LG, CIDEA, PCOLCE2, ECM2, BTNL9, GPIHBP1,
PLIN4, PNPLA2, PALMD, GYG2, SLC19A3, ADIRF, ITIH5, ADH1B, AGPAT2, TTL, CD36, AIFM2, CEBPA, ALDH2, SORBS1, DEFB132, PLAAT3, MGLL, KCNIP2, OR7E140P, ACO1, NPR1, ARHGEF10, PLAAT5, MRAP,
TNS1, RBP7, MYO1C, MTARC1, TNMD, TPT1P10, GSN, GHR, LVRN, ASPH, ME1, CAV2, TMEM37, DPT, AQP7P1, CFAP251, SGK2, G0S2, EGFL6, GCM1, SLC7A10, SIK2, PPP1R1A, PRXL2A, MEOX1,
ATF6, CLMP, MGST1, BOK, VKORC1L1, KLB, LY6K, OR7E145P, MAOA, HSPB6, TNS2, ACSS2, SH3D19, RDH5, NRP1, C1QTNF1, MCAM, CSF2RA, ACOX1, PLEKHG6, FEM1A, C2CD2, EPAS1, ACSL1, SLC60A2P1,
ANGPTL2, CAV1, ARK2C, TINAGL1, VDAC1P8, ITGA7, TSPAN15, FMO2, ZNF493, HTATSF1P1, PC, CLEC3B, MRAS, NR1H3, COL15A1, PYGL, ADCY6, GPR35, FHL1, SRGAP1, SCD, VEGFB, PTGER3, PHLDB1, LGALS12,
PALM2AKAP2, HNMT, GABRE, FOXD2, DDR2, CRTAP, ADRA2A, GPX4, EMP1, BPNT1, NABP1, COG8, LAMA4, HMGN1P14, HRCT1, IRX6, ECHDC3, ACSF2, PFKFB1, MSR1, CD151, ABLIM3, RAPGEF3, HSPA12B, FMOD,
LYPD4, NOTCH4, TGFBR2, RPS3AP46, TSKU, EPS8, PLAC9, CYBRD1, EHD2, HSDL2, RHOQ, FAH, FADS3, AQP7P5, FNIP2, SULT1A1, NTNG1, LIMA1, RBP4, ADCY4, NUBPL, CES1, STBD1, PFKFB3, TLCD2,
CAVIN1, INHBB, B3GNT3, TNS3, TNN, SALL4, COBLL1, AGTR1, LRP5, FAM89A, PFDN1, LGALS3, ACOT2, EPHX1, PHLDA3, FTL, TMBIM1, MFN1, PLPP1, FKBP9P1, ZNF688, CFD, HNF4A, CDKN2B, CCL14,
RBMS2, TXN2, RRAS, HS3ST1, ADAMTS15, ECHS1, ANO6, ANXA2, PTPRM, UCP1, GPRC5A, RNASE4, FIS1, MDFIC, SNRPN, ID1, PSMA7, DOCK6, FER1L4, RNF122, ACOT1, ALG14, AQP7P2, CICP27, PDE3B,
STS, S100A10, FABP1, HNRNPA1, HACD2, DCSTAMP, PARVA, ANXA5, ANXA11, AKR1C3, ASAH1, RAMP2, CALB2, SOD3, GBE1, PLA2R1, ARHGAP29, PLCD3, GLYAT, LPIN3, DHDDS, CDKL1, PCYOX1, NMB, CAMK1,
PDZD7, S100P, TMT1A, FBLN2, ITGA1, MMRN2, ITPRIPL2, CDKN2C, ALDH1L1, ITGB1BP1, GNS, LIPH, INF2, SELENOP, FZD5, SAA1, APOL6, OR7E110P, KANK1, BCAP31, DNAJB5P1, TNFRSF21, ECHDC1, SLC4A1, MYOF,
SYNGAP1, IBA57, ZNF578, CTSL, ELMOD3, MTND5P21, CYB5R3, SPR, PCNX2, SYT12, SLC25A1, NOG, RPS6P21, VAMP3, ARHGEF15, KLK6, MST1R, EPB41L2, CEACAM1, ATP8B1, LRRC37A, ANXA1, TRPM4, LONRF2P2, THRB

Transcription factor: PPARG (peroxisome proliferator activated receptor gamma)
